# phosphatidylinositol-4,5-bisphosphate phospholipase C activity

Organism: Saccharomyces cerevisiae S288C
Source: Gene Ontology annotations
Aspect: molecular function
Evidence codes: IBA biological aspect of ancestor; IDA direct assay; IEA electronic annotation; IMP mutant phenotype; RCA reviewed computational analysis

Catalysis of the reaction: a 1,2-diacyl-sn-glycero-3-phospho-(1D-myo-inositol-4,5-bisphosphate) + H2O = 1D-myo-inositol 1,4,5-trisphosphate + a 1,2-diacyl-sn-glycerol + H+.

Genes annotated directly (1):
- PLC1 (phosphatidylinositol phospholipase C): enables, IDA PMID:15485855; IMP PMID:7753023; IDA PMID:8395015; IMP PMID:9784626; 4 more

Identifier: GO:0004435
Synonyms: 1-phosphatidylinositol-4,5-bisphosphate phosphodiesterase activity; phosphatidylinositol-4,5-bisphosphate phospholipase C-type activity
Parent terms: is a C-type glycerophospholipase activity
